Organism: Rattus norvegicus
Source: Gene Ontology annotations
Aspect: biological process
Evidence codes: IDA direct assay

Genes annotated directly (2):
- Ptger2 (prostaglandin E receptor 2): involved in, IDA PMID:15560120
- Ptger4 (prostaglandin E receptor 4): involved in, IDA PMID:15560120

GO term: negative regulation of endothelin production
Any process that stops, prevents or reduces the frequency, rate or extent of endothelin production.
Identifier: GO:1904471
Synonyms: down regulation of endothelin secretion; down-regulation of endothelin secretion; downregulation of endothelin secretion
Parent terms: is a negative regulation of cytokine production; is a regulation of endothelin production
Regulates: negatively regulates endothelin production
